Vestibular dysfunction
Homo sapiens, Enrichr library DisGeNET

Set type: genes associated with a disease
Resource: https://www.disgenet.org

Genes (12):
PTPRQ CLRN1 SLC26A4 CIB2 POLG PCDH15 USH1G TWNK CACNA1A CDH23 FOXI1 KCNJ10
